# caveola (GO:0005901)

Organism: Mus musculus
Source: miEAA, GO Annotations indirect mature

microRNAs (136):
mmu-let-7b-5p mmu-miR-101a-3p mmu-miR-106a-5p mmu-miR-1187 mmu-miR-1194 mmu-miR-1195 mmu-miR-1198-5p mmu-miR-1199-5p mmu-miR-122-5p mmu-miR-124-3p mmu-miR-125b-5p mmu-miR-126a-3p mmu-miR-126a-5p mmu-miR-129-5p mmu-miR-133a-3p mmu-miR-136-5p mmu-miR-139-5p mmu-miR-140-5p mmu-miR-145a-5p mmu-miR-146a-3p mmu-miR-150-5p mmu-miR-155-5p mmu-miR-15a-5p mmu-miR-15b-5p mmu-miR-16-5p
mmu-miR-17-5p mmu-miR-181a-5p mmu-miR-183-5p mmu-miR-185-5p mmu-miR-1903 mmu-miR-1906 mmu-miR-1907 mmu-miR-190a-5p mmu-miR-1941-5p mmu-miR-195a-5p mmu-miR-196a-5p mmu-miR-196b-5p mmu-miR-1971 mmu-miR-1981-5p mmu-miR-19a-3p mmu-miR-19b-3p mmu-miR-1a-3p mmu-miR-201-5p mmu-miR-203-3p mmu-miR-207 mmu-miR-20a-5p mmu-miR-21a-5p mmu-miR-223-3p mmu-miR-24-3p mmu-miR-26a-5p
mmu-miR-26b-5p mmu-miR-27a-3p mmu-miR-296-3p mmu-miR-297a-5p mmu-miR-297b-3p mmu-miR-297b-5p mmu-miR-297c-5p mmu-miR-298-5p mmu-miR-29a-3p mmu-miR-29b-3p mmu-miR-29c-3p mmu-miR-301b-3p mmu-miR-3065-5p mmu-miR-3082-5p mmu-miR-3089-5p mmu-miR-3090-3p mmu-miR-30e-5p mmu-miR-3110-5p mmu-miR-322-5p mmu-miR-324-3p mmu-miR-324-5p mmu-miR-326-3p mmu-miR-329-3p mmu-miR-331-5p mmu-miR-340-5p
mmu-miR-342-3p mmu-miR-345-3p mmu-miR-3473a mmu-miR-34b-5p mmu-miR-362-3p mmu-miR-362-5p mmu-miR-370-3p mmu-miR-374c-5p mmu-miR-375-3p mmu-miR-377-3p mmu-miR-378a-3p mmu-miR-425-5p mmu-miR-450b-5p mmu-miR-466a-3p mmu-miR-466a-5p mmu-miR-466d-3p mmu-miR-466d-5p mmu-miR-466e-3p mmu-miR-466e-5p mmu-miR-466f-3p mmu-miR-466h-5p mmu-miR-466i-3p mmu-miR-466i-5p mmu-miR-466j mmu-miR-466k
mmu-miR-466l-5p mmu-miR-466m-5p mmu-miR-466n-3p mmu-miR-466n-5p mmu-miR-466p-5p mmu-miR-466q mmu-miR-467f mmu-miR-467g mmu-miR-497a-5p mmu-miR-503-5p mmu-miR-5098 mmu-miR-511-3p mmu-miR-5125 mmu-miR-5127 mmu-miR-541-5p mmu-miR-574-5p mmu-miR-6393 mmu-miR-665-3p mmu-miR-669c-3p mmu-miR-669d-5p mmu-miR-669m-3p mmu-miR-669m-5p mmu-miR-672-3p mmu-miR-675-3p mmu-miR-694
mmu-miR-702-3p mmu-miR-706 mmu-miR-712-5p mmu-miR-741-3p mmu-miR-758-3p mmu-miR-7b-5p mmu-miR-804 mmu-miR-882 mmu-miR-9-5p mmu-miR-93-5p mmu-miR-96-3p
